Organism: Saccharomyces cerevisiae S288C
Source: Gene Ontology annotations
Aspect: molecular function
Evidence codes: IBA biological aspect of ancestor; IMP mutant phenotype

Genes annotated directly (1):
- ARR3 (Arr3p): enables, IMP PMID:20655873; IBA

GO term: antimonite transmembrane transporter activity
Enables the transfer of antimonite from one side of a membrane to the other.
Identifier: GO:0015104
Parent terms: is a transmembrane transporter activity
